GO term: macrophage migration inhibitory factor binding
Species: Canis lupus familiaris
Database: Gene Ontology annotations
Description: Binding to the cytokine, macrophage migration inhibitory factor.
Identifier: GO:0035718
Synonyms: MIF binding
Parent terms: is a cytokine binding
Aspect: molecular function
Evidence codes: IEA electronic annotation

Genes annotated directly (2):
- CD74 (CD74 molecule): enables, IEA
- COPS5 (COP9 signalosome subunit 5): enables, IEA
